ligand-gated monoatomic ion channel activity involved in regulation of presynaptic membrane potential
Rattus norvegicus, Gene Ontology annotations

Any ligand-gated ion channel activity, occurring in the presynaptic membrane, that is involved in regulation of presynaptic membrane potential.

Identifier: GO:0099507
Synonyms: ligand gated ion channel activity involved in regulation of presynaptic membrane potential; ligand-dependent ion channel activity involved in regulation of pre-synaptic membrane potential; ligand-dependent ion channel activity involved in regulation of presynaptic membrane potential; ligand-gated ion channel activity involved in regulation of pre-synaptic membrane potential
Parent terms: is a ligand-gated monoatomic ion channel activity
Aspect: molecular function
Evidence codes: EXP inferred from experiment; IDA direct assay; IEA electronic annotation; IMP mutant phenotype; ISO sequence orthology; NAS non-traceable author statement

Genes annotated directly (9):
- Grin1 (glutamate ionotropic receptor NMDA type subunit 1): enables, EXP (occurs in cerebellum) PMID:19666514; IDA (occurs in cerebellum) PMID:19666514; IMP (occurs in cerebellum) PMID:19666514
- Grin2d (glutamate ionotropic receptor NMDA type subunit 2D): enables, IDA PMID:8886398; IMP PMID:8886398; NAS PMID:8886398
- Grin2a (glutamate ionotropic receptor NMDA type subunit 2A): enables, EXP (occurs in glutamatergic synapse; occurs in cerebellum) PMID:19666514; IDA (occurs in glutamatergic synapse; occurs in cerebellum) PMID:19666514; IMP (occurs in glutamatergic synapse; occurs in cerebellum) PMID:19666514
- Kcnma1 (potassium calcium-activated channel subfamily M alpha 1): enables, EXP (occurs in glutamatergic synapse; occurs in hippocampal formation) PMID:11739569; IDA (occurs in glutamatergic synapse; occurs in hippocampal formation) PMID:11739569
- Gabrb2 (gamma-aminobutyric acid type A receptor subunit beta 2): enables, IDA PMID:26592470; IMP PMID:26592470; NAS PMID:26592470
- Gabra1 (gamma-aminobutyric acid type A receptor subunit alpha 1): enables, IDA PMID:22539847; IMP PMID:22539847; NAS PMID:22539847
- Gria2 (glutamate ionotropic receptor AMPA type subunit 2): enables, IDA PMID:10704491; IMP PMID:10704491; NAS PMID:10704491
- Gabra3 (gamma-aminobutyric acid type A receptor subunit alpha 3): enables, IDA PMID:22539847; IMP PMID:22539847; NAS PMID:22539847
- Grik1 (glutamate ionotropic receptor kainate type subunit 1): enables, IDA PMID:1373382; IMP PMID:1373382; NAS PMID:1373382

Genes annotated directly: enables, IEA; ISO (5):
Gabra5, Gabrb1, Gabrr1, Gria1, Grik2

Genes annotated directly: enables, ISO (10):
Grik3 Gabra2 Grin2b Grik4 Gria3 Grin3b Glra1 Htr3a Gria4 Grik5

Complexes and other annotated entities (1):
- GluK2 glutamate ionotropic kainate-type receptor complex: enables, NAS PMID:34739836
